GO term: nuclear pre-replicative complex
Species: Mus musculus
Database: Gene Ontology annotations
Description: A protein-DNA complex assembled at eukaryotic DNA replication origins during late mitosis and G1, allowing the origin to become competent, or 'licensed', for replication. The complex normally includes the origin recognition complex (ORC), Cdc6, Cdt1 and the MiniChromosome Maintenance (Mcm2-7) proteins.
Identifier: GO:0005656
Synonyms: eukaryotic pre-replicative complex
Parent terms: is a pre-replicative complex; is a nuclear protein-containing complex; part of nucleoplasm
Aspect: cellular component
Evidence codes: IBA biological aspect of ancestor

Genes annotated directly (2):
- Orc3 (origin recognition complex, subunit 3): part of, IBA
- Wdr18 (WD repeat domain 18): part of, IBA
